HEC6 ENDOMETRIUM
Homo sapiens, Enrichr library Cancer Cell Line Encyclopedia

Set type: genes highly expressed in a cancer cell line relative to other lines
Resource: https://portals.broadinstitute.org/ccle/home

Genes (70):
- ADAMTS16 (ADAM metallopeptidase with thrombospondin type 1 motif 16)
- ADRA2C (adrenoceptor alpha 2C)
- ALDH8A1 (aldehyde dehydrogenase 8 family member A1)
- ALOXE3 (arachidonate epidermal lipoxygenase 3)
- ARL15 (ARF like GTPase 15)
- ART5 (ADP-ribosyltransferase 5)
- AXIN2 (axin 2)
- C22orf23 (chromosome 22 open reading frame 23)
- CAMK2N2 (calcium/calmodulin dependent protein kinase II inhibitor 2)
- CASQ1 (calsequestrin 1)
- CBLN1 (cerebellin 1 precursor)
- CCDC116 (coiled-coil domain containing 116)
- CFAP70 (cilia and flagella associated protein 70)
- CILP2 (cartilage intermediate layer protein 2)
- CLDN6 (claudin 6)
- CLEC2L (C-type lectin domain family 2 member L)
- CNN1 (calponin 1)
- DHDH (dihydrodiol dehydrogenase)
- DNAJB7 (DnaJ heat shock protein family (Hsp40) member B7)
- ELOVL3 (ELOVL fatty acid elongase 3)
- GLI2 (GLI family zinc finger 2)
- GNAT2 (G protein subunit alpha transducin 2)
- GSTM4 (glutathione S-transferase mu 4)
- IGF2BP2-AS1 (IGF2BP2 antisense RNA 1)
- IL31RA (interleukin 31 receptor A)
- ILDR2 (immunoglobulin like domain containing receptor 2)
- ITGAX (integrin subunit alpha X)
- KCNQ2 (potassium voltage-gated channel subfamily Q member 2)
- KPNA5 (karyopherin subunit alpha 5)
- KRT32 (keratin 32)
- KRT37 (keratin 37)
- LCOR (ligand dependent nuclear receptor corepressor)
- LOC100128840
- LOC100128993 (uncharacterized LOC100128993)
- LOC100505912 (uncharacterized LOC100505912)
- LOC100506016 (uncharacterized LOC100506016)
- LOC100506405 (uncharacterized LOC100506405)
- LOC100506557
- LOC100507263
- LOC100652740
- LOC401317
- LOC730755
- LOC90499
- MAEL (maelstrom spermatogenic transposon silencer)
- MAGEA1 (MAGE family member A1)
- MAGEA11 (MAGE family member A11)
- MED31 (mediator complex subunit 31)
- MEIOC (meiosis specific with coiled-coil domain)
- MMP19 (matrix metallopeptidase 19)
- MOSPD1 (motile sperm domain containing 1)
- NEGR1 (neuronal growth regulator 1)
- NF2 (NF2, moesin-ezrin-radixin like (MERLIN) tumor suppressor)
- PCDHB8 (protocadherin beta 8)
- RNF215 (ring finger protein 215)
- RYBP (RING1 and YY1 binding protein)
- SAMD15 (sterile alpha motif domain containing 15)
- SH3BP5L (SH3 binding domain protein 5 like)
- SH3GL3 (SH3 domain containing GRB2 like 3, endophilin A3)
- SLC22A1 (solute carrier family 22 member 1)
- SLC22A13 (solute carrier family 22 member 13)
- SLC5A5 (solute carrier family 5 member 5)
- TENT5B (terminal nucleotidyltransferase 5B)
- TEX15 (testis expressed 15, meiosis and synapsis associated)
- TMEM270 (transmembrane protein 270)
- TNFRSF9 (TNF receptor superfamily member 9)
- UBE2D1 (ubiquitin conjugating enzyme E2 D1)
- ULBP1 (UL16 binding protein 1)
- ULBP3 (UL16 binding protein 3)
- VSTM1 (V-set and transmembrane domain containing 1)
- ZNF674 (zinc finger protein 674)
